hepatocyte
Homo sapiens, TISSUES (Jensen lab), knowledge channel; confidence from 1 to 5

The major cell type of the liver. They are arranged in folded sheets facing blood-filled spaces called sinusoids. Hepatocytes are responsible for the synthesis, degradation, and storage of a wide range of substances. They are the site of synthesis of all the plasma proteins, except for antibody, and are the site of storage of glycogen.

Identifier: BTO:0000575
Parent terms: part of liver
Aspect: BrendaTissueOBO

Genes annotated directly: confidence 4, UniProtKB-RC (4):
CHD1L, COL4A2, CYP2A6, FTH1
